apoptotic process involved in heart morphogenesis
Rattus norvegicus, Gene Ontology annotations

Any apoptotic process that contributes to the shaping of the heart.

Identifier: GO:0003278
Parent terms: is a apoptotic process involved in morphogenesis; part of heart morphogenesis
Aspect: biological process
Evidence codes: ISO sequence orthology

Genes annotated directly (3):
- Hand2 (heart and neural crest derivatives expressed 2): acts upstream of or within, ISO
- Nkx2-5 (NK2 homeobox 5): acts upstream of or within, ISO
- Ccn1 (cellular communication network factor 1): acts upstream of or within, ISO
